GOBP_ACTIN_MYOSIN_FILAMENT_SLIDING
Mus musculus, MSigDB 2026.2.Mm, GO biological process

actin-myosin filament sliding

Exact source: GO:0033275

Members (16):
- Actc1 (actin, alpha, cardiac muscle 1)
- Dbn1 (drebrin 1)
- Myh6 (myosin, heavy polypeptide 6, cardiac muscle, alpha)
- Myh7 (myosin, heavy polypeptide 7, cardiac muscle, beta)
- Myh8 (myosin, heavy polypeptide 8, skeletal muscle, perinatal)
- Myl1 (myosin, light polypeptide 1)
- Myl3 (myosin, light polypeptide 3)
- Myl4 (myosin, light polypeptide 4)
- Myl6 (myosin, light polypeptide 6, alkali, smooth muscle and non-muscle)
- Myl6b (myosin, light polypeptide 6B)
- Mylk2 (myosin, light polypeptide kinase 2, skeletal muscle)
- Myo9b (myosin IXb)
- Tnnc1 (troponin C, cardiac/slow skeletal)
- Tnni3 (troponin I, cardiac 3)
- Tnnt2 (troponin T2, cardiac)
- Tpm1 (tropomyosin 1, alpha)
